Organism: Homo sapiens
Source: Enrichr library Rare Diseases AutoRIF ARCHS4 Predictions
Set type: genes associated with a disease
Resource: https://amp.pharm.mssm.edu/geneshot/

Genes (200):
ADCYAP1, WNK1, CLTC, ETF1, USP12, ADIPOR2, MAFA, MAP3K2, NUP153, TRRAP, USP24, RAD21, HDLBP, SLC7A2, KDM3B, YBX1, LAMP1, SNX9, BPNT2, MXRA7, ZNRF2, RAPH1, UCN3, HNRNPL, AFF4,
GAD2, LARP1, WAPL, TMEM37, WFS1, UGGT1, GANAB, HEPACAM2, CPE, CNOT1, RNF169, SCG3, CCDC47, HADH, OSBP, EIF4G1, PRKDC, NOP9, UBE3C, INCENP, NKX2-2, PALS2, SUSD6, LRRC59, MNX1,
CDC50A, ARFGEF2, HCFC1, PTPN11, ZC3H11A, RAB3GAP1, HNRNPU, CHGB, SZRD1, C6orf89, UBTF, TGOLN2, RBP4, TMEM245, GCN1, IPO8, MAPRE1, KIF5B, ATXN1L, TMED6, TXLNA, FXYD2, TEAD1, PLCXD3, UHMK1,
MLEC, TPD52, CPD, PGRMC2, CERS2, CBX6, DIDO1, IPO7, SUPT6H, KCNMA1, GALNT2, PALM2AKAP2, INS, RRAGD, U2AF2, NR3C1, PCSK1, RALGAPB, PTBP1, PFKFB2, NPTX2, RACGAP1, SLC4A2, ZNF664, ZDHHC2,
ATP13A3, MLXIPL, TNKS2, GNG12, IRF2BP1, MAFG, ZDHHC5, WDR26, ACLY, HUWE1, FNIP2, CCDC71, LMTK2, UPF1, PAPSS2, PARM1, ICE1, HEXB, SCGN, NAGLU, SLC7A1, CALR, FUBP3, HNRNPUL1, ACBD3,
ICMT, TSPYL1, IAPP, CD63, SEC61A1, CANX, MAPKAP1, ZFP91, TFDP1, STXBP5, RAD23B, INS-IGF2, SLK, DNAJC3, GBA1, FNIP1, TPX2, ARCN1, TM9SF3, RAP1GAP2, EFR3A, TIMP2, TAOK2, UBQLN1, TOPBP1,
KHSRP, ABCC8, GCH1, FAM120A, MAN1A1, G6PC2, ATP2C1, STK24, PRPF8, TASOR2, SLC7A8, CASR, PATL1, PI4K2B, KCNK16, SEC24D, TRAPPC10, SLC39A7, LMNB1, LAMP2, SHISAL2B, ACVR1C, PTPRN, SLC30A8, SURF4,
ALYREF, QPCT, SP1, ELL2, NUCB1, GCK, PRELID3B, PIP5K1A, TAF5L, ALCAM, ERO1B, GNAS, PDX1, TRIP12, ANKRD52, CREB3L2, SEC22B, RNF6, ANXA7, TCF20, MAFB, TMEM131, RIN2, EFCAB14, ACAT1

Gene list: Functioning pancreatic endocrine tumor
